Prelimbic area, layer 2/3
Mus musculus (genes given as human orthologs), Harmonizome dataset Allen Brain Atlas Adult Mouse Brain Tissue Gene Expression Profiles

Set type: tissue
Association: gene-tissue associations by differential expression of gene across tissues
Measurement: gene expression by in situ hybridization

High expression (867):
TUBGCP2, ATP6V0C, DECR2, DDX6, CNRIP1, ECHDC2, FGF17, ELP5, SHISA5, CDK2AP2, EMC2, BAK1, NCKAP1, SNX10, VMP1, VAMP5, ABI1, IKZF3, JPT1, DHX9, SYNGR1, FAM234B, IPO5, ZMYND15, HIGD1C,
ATL1, SMNDC1, TRIM32, MCTS1, PTER, EVC, NDUFC2, TIMM13, TPPP, SLC16A8, SSNA1, TBK1, ADCY2, AHDC1, PACS1, CTTNBP2NL, PPME1, KIFBP, HKDC1, SERPINA12, CREG2, SYF2, SEC61A2, PIP5K1A, CTDP1,
OR51I2, SUSD5, DMXL2, OTUD4, DOC2A, VPS4B, CFAP90, ENO1, AIPL1, NOL4, NUDT16, UBE2B, CHD1L, HCFC2, COG3, CFP, FUBP3, DHX16, MYSM1, SYN2, LDLRAD4, GFRA2, NLGN1, SLC2A8, LACTB2,
DNMT3L, BLVRB, KPNA4, POLR2K, IGSF8, UBR3, KLHL18, RTL6, SLC30A10, TRUB2, RORC, PRDM15, HSP90AB1, RIMBP2, ADGRL1, TPD52, ACO1, HDAC9, LTK, BBS1, ADGRF1, FARP1, TNNC1, UQCC6, CDK2,
REG1A, GLG1, CCNJ, WNT7A, CASC3, PCDH10, ZNF292, ACBD5, WIPI2, UBE2D3, POLR2D, GBP2, GML, HPGD, TMEM240, RDM1, PLPP7, NEUROG2, RPE, PGK1, IFRD1, ZNF839, KIF21B, SAMD12, SORCS1,
WDR48, MAP4K1, AGBL3, TPRG1, GATC, QTGAL, RAB20, LINGO1, FRY, TRAK2, PM20D2, OR4Q3, CDK13, ZNF365, MAPK8IP3, KIAA1549L, CSTF2T, RAPH1, SPOCK1, RMP64, HSPBP1, HSPH1, PKN1, ROCK1, PPP2R2C,
EVI5, FRMPD4, IL1RN, KAT7, PALMD, FMN2, TMEM229A, NOS3, NDST3, COPZ1, AGL, INTU, FER, SPIN1, ATP9A, SIRT7, VPS33A, AP1S1, RTN4RL2, GPATCH2L, MED13L, DPYS, TMEM63C, CEP162, ADAM10,
ALPK3, EXD2, FAM124A, CAPN5, MKRN3, UBE2D1, EPHB6, KLHDC1, IL11RA, GLT8D2, SLC35F5, SHISA4, GNL1, FBXO11, DDIT3, CDH10, BANK1, TES, SMAP1, ARHGAP1, NEU1, SEPTIN9, SHOC1, POLR1D, RAPGEF5,
MORN4, SMAD9, SLCO1A2, FBRSL1, PEX11G, MEGF9, TUBAL3, GNAI1, KIF4A, MGA, PTEN, SH3BGRL3, PIK3C2G, GPR19, MYH10, HDDC2, PDGFB, THAP7, TEX30, FHOD3, EID1, INTS15, IPO7, SCHIP1, MAP3K9,
KCNG3, OSTM1, PMEPA1, RGMB, NCBP2, AP4E1, EPOR, SYP, BOD1, CD72, WDR82, ATP8A1, SLC39A10, MAP1S, OR10W1, STRN4, PRDM4, GNB1, TMEM74, STXBP5, SYNGR4, DNM2, CD2AP, PMM1, PCNX2,
B3GNT1, TTC38, CYB5R4, PALM3, ABCA13, CCER1, SPRED2, HPSE2, LDHA, NIPSNAP2, RBM45, DXO, DKKL1, FBXO48, TMED9, FFAR3, SUSD4, VHL, MYO18A, RIOX1, LARP6, DAZ2, KALRN, SUB1, FCHO1,
SMARCA4, NOXRED1, TMEM94, SLC43A3, SPRED1, C5AR2, NUPR2, ARPC3, AUNIP, TECPR2, CCDC125, BMP2, METTL3, RALGAPB, SNX7, GNL2, USP37, KRIT1, BMP3, CST6, SMYD3, CDC26, UQCRFS1, CCDC185, MRPL16,
SLC12A6, ALG1, DIS3L2, PTPRH, WAC, ARL14, CARNMT1, FMO2, DDX50, CLEC4A, CHD1, LY9, AGBL4, RANBP9, OSBPL2, SGTB, PJA1, CDYL2, AGO1, DYNLL1, CHKA, CAP2, TGM6, RNF224, MED22,
TMEM127, AP3M2, TOR2A, BPIFA2, FIGLA, CHRNA9, WDR17, KLHL20, ADGRF4, UTP25, PCLO, ARL16, SPACA4, SCAMP5, MIB1, ZNF827, HIVEP1, MPZL3, ZNF729, DOHH, MTARC2, PPM1K, IMP4, KRT12, GOPC,
CYB5A, R3HDM4, ESPNL, NT5C, CFAP299, LDB2, ITPA, AURKC, UBN1, UBE4A, LZTR1, BRD10, RTN4IP1, CLP1, NUDT18, RELCH, SMURF2, NFXL1, PTP4A3, CLEC1A, KLHL31, RACK1, HACE1, TSLIG3B, SHC2,
PDGFC, VIPR1, CCK, CTU1, GTF2H3, SSB, TREML1, MRM2, KAT2A, ADIPOQ, COPS7A, ABHD17A, ST6GAL2, MARCHF9, MMP7, HERC4, RAD23B, FREM2, YPEL1, MTRFR, LRRC30, GBP3, B3GALT1, DLGAP2, MEA1,
ARHGAP32, CSPG5, PCDHA10, FOXF2, DTX4, SERINC4, PLEKHM3, EFCAB6, MED11, OTOP2, ZC3H11D, R3HDML, FOXK2, HEATR3, NIPA2, MZF1, SORT1, AHCTF1, CRKL, POP7, KNOP1, AFDN, USP44, PAK1IP1, ELP1,
CEP89, LZTFL1, KCNT2, ZNF606, KCNG2, BSDC1, MTMR1, SETDB1, CACNA2D1, RGS12, CRABP1, FBXL2, SLC26A3, CACNG3, GINS1, POLR1H, SPRED3, VAPA, TM4SF5, TMEM121, TBCB, PDHA1, WDR47, DNAJC13, CAMK1,
MTHFS, UMODL1, CSMD1, SYT4, RNF186, C7orf25, AGR2, IRF2BPL, GPR26, CHN1, DUSP14, PEA15, CXCL17, ZNF775, LYPD8, CHSY3, BSN, TNFRSF13C, KBTBD12, STX7, SPATA31G1, FGFR1OP2, RNF20, SHLD2, OPHN1,
MPHOSPH10, ZNF865, SCN2A, ATP5MC1, PDPK1, AKT3, RIMS4, DOK3, ZBTB42, SYT17, DCTN3, ATG4C, FBXO21, CSRNP3, TCTN2, USH2A, MBTPS2, OGFOD2, EIF2S2, TRIM21, NAPEPLD, UXT, EEF1A1, VTI1A, KCNB2,
DENND4C, DOCK7, CYBA, TBC1D14, THRB, SLC30A1, ING2, SLC12A1, CNTN4, FBXW7, CNNM1, NRN1, LASP1, C14orf180, MAGI2, SLC25A14, ZFP36L2, MMD, TUBGCP6, SATB2, MTMR12, ITPKC, FRRS1L, BRINP2, MBIP,
XPNPEP1, SS18, CSGALNACT1, SAG, CCDC175, IDS, RCN3, PODN, FAM131B, NEO1, FOXJ2, TFR2, QRICH1, XKR4, SH3RF3, CDKN2A, UBQLN4, ANKRD33B, TRMT1, FER1L5, RB1CC1, GOLM2, RGS9BP, CNBP, BRK1,
CDK14, RAB26, CD3G, OXLD1, CLEC18B, KLHL22, NECAP2, SAR1A, GABRA3, SPG7, LYZL4, P3H2, SEC61A1, SEC11A, NEIL1, TASOR, SNAI3, NFYB, CLTC, FBXL17, ATP6V0D1, PSMA5, SPATA25, CDIPT, MAP6,
DNAL1, ENDOU, HTATIP2, TNKS2, NPLOC4, SERPINF2, TNN, SH3GLB2, STK40, EIF1AY, NAA25, CLK4, EPOP, PRRG3, ZDHHC17, PHF24, METTL9, BTBD10, SLU7, EPB41L2, CSNK1A1, RNF217, PCDHA6, PCDHA13, ZDHHC7,
XTBD1, ETF1, TCP11X2, CCBE1, SLC26A4, LIN7B, CRYL1, MAP2K2, TLE2, MTERF2, DYRK2, EIF2S1, CSNK1G1, CTNND2, NDUFA2, MGME1, MYO3B, MRPS18C, IRAK1BP1, AIP, VPS45, LRRC41, FAM32A, CTLA4, CMIP,
ZNF266, UBL4A, RUFY2, CCDC159, DNTTIP2, AQP8, CGGBP1, RASAL1, SLC25A44, MESP1, C4orf46, SF3B1, UNC13B, PLK4, NAPA, SFT2D1, SIRPB1, ADRA1D, ZMYM6, PPIB, ENTPD8, HPRT1, NUMBL, RAB33B, HK1,
USP34, PTDSS1, GTPBP4, MRPS34, SMG1, FAR1, DUSP7, TOX, C18orf32, SEC61B, HNRNPK, DYM, C15orf40, GOLGA2, TNIK, RPS19BP1, ZFP28, MIER1, GANAB, DHX36, WBP11, SNCA, NCALD, WNT7B, ZNF516,
FAT3, CDH11, SMOC2, PTGS2, GSX2, ZNF14, DPP3, ATXN7L3B, HERC6, DHX57, KCNH7, RHOV, STRN, RHOT2, SAE1, SERGEF, PNRC2, JMJD1C, WDR83, LSR, SCYL3, RNF41, DDX3Y, PRKACB, MIA3,
RIPOR1, CSDE1, FXYD7, SYT16, CLOCK, CORT, PUM1, GDAP1L1, C12orf57, ITSN2, ADAM15, SSU72, LBR, TMEM95, SERTAD1, PROM2, FHL2, TOM1L1, EGLN3, C17orf75, S100A6, UBTD2, PURG, TMEM126A, ADAP1,
CENPO, KIAA0040, TAS2R31, GRM2, DCST1, NUP210L, NME7, GBX1, TBC1D24, PLA2G1B, ANGEL1, H2AC15, GK5, BHLHE40, BRME1, PPP1R11, CDK10, MRPL40, ABHD14A, KCNB1, TNFAIP2, CHD5, BRPF3, SMIM24, DPP7,
PEBP1, PCSK2, ZNF182, KCNG1, FAM171B, NDUFAF8, LRRC73, SMPX, NSG2, GPR179, C1D, KIAA0825, KRT75, BTN2A2, SLC22A2, WWP2, PADI1, TJP1, NLGN2, TARDBP, SLC3A2, FAM216A, DARS2, CRK, PDCD2L,
LRMDA, STMND1, CHL1, IFIT1, OR52I2, MBOAT2, NWD2, COTL1, CSN2, SREBF2, SLC66A1, CCNYL1, MOCOS, CPSF1, RPS6KA3, TCEA3, ESYT2, CSNK2A2, KREMEN1, EXOC5, SNRPD3, SMARCA1, RLF, TM2D2, CLCN2,
SIDT1, NCAN, GUF1, XDH, BTG4, GLB1L3, GPBP1, KLHL3, TLL2, MYB, GRB2, C4orf17, MLLT11, PRRC1, ASAP1, RAD50, MARVELD1, ZNF697, ABI2, PSMA1, LRP4, RPRD1A, CHTF8, HEG1, VGF,
PTPRN2, ACVR1C, HECTD4, PKMYT1, HINT3, ARC, SCP2D1, PRR14, RAP2A, RNF144A, NOS2, UGT1A6, CHMP7, CD8A, PCID2, KLHL12, HAUS2, PEDS1, SHMT2, NSD3, YEATS4, BRAP, AZIN1, PAMR1, TMEM132A,
DAPP1, TPD52L2, SH3RF1, CXADR, AJAP1, PABPC5, DTNA, UBE2O, RRM2B, DMAC2L, ZSCAN21, RTN1, NTRK3, UGT2A2, PPP1CA, TTC28, LOC646862

Low expression (713):
OSMR, VDR, CALML4, SNED1, OTOA, CMTM7, WNT10B, LAMA1, GFI1, TTC12, ITGB4, COX6B2, NUDT21, NAAA, PRR5L, TMEM38B, MMP28, TSPAN9, CCDC127, ADAMTS4, CFAP57, GCKR, DTX3L, RGS3, PAPOLA,
COX10, HMGCS2, GPR84, CD93, LTB4R, PLA2G7, USP54, SHROOM4, ITPRIPL1, FAM111A, ACTA1, H2BC10, GCNT3, AGA, SEMA6A, NDUFV3, PLTP, SLC34A2, FOXR2, VWA2, IL2RG, NAGA, KIZ, TMEM253, DBI,
ADD2, CDKN2D, IRAG1, BBS10, BPIFB2, ABHD3, RASSF1, B4GALT4, OLIG2, POMC, CFAP43, GJC3, ABHD14B, DPYSL4, NEU2, WNT1, DLX3, GLUL, BLMH, SLAIN1, GLOD4, GLIS3, MICU2, LRRC1, PCDH9,
SOX10, MRPS24, TSSK2, NSG1, SLC25A12, CHRM2, FNBP1, TEKT5, PHKB, INPP4B, G6PC2, CARHSP1, NDUFV2, MAP3K6, PLP1, SARNP, ST8SIA6, FGF1, ACSL6, IGF2BP1, CHDH, DRAP1, TMEM204, TPP1, ADAMTS14,
EIF4G2, JADE1, RPS24, KCNA10, RGS10, MYO1D, PACSIN2, ANKRD29, RAB30, ZDHHC12, RWDD4, SLC25A33, SLC17A6, KIF13B, TATDN2, SCARA5, MTMR10, BCL2L12, SIAH3, MUC20, ACOT12, APP, SPATC1, ADM, GATA2,
MME, SMG9, METTL6, TNNI1, CSRP1, G3BP1, FAM149B1, FGFR3, SLC6A9, GINS4, PTGDS, ATP5PF, USH1C, VWA1, EPB41L3, IL22RA1, PROKR2, SLC19A1, MRGPRF, PRLR, SNRNP25, PCDHB16, SLC25A3, SGO1, SELENOP,
SIGMAR1, CYP1A2, GATM, B3GNT4, FNTA, BMP15, SLC9A1, HMG20B, GAS6, QKI, CDIN1, ADGRF2P, PKP1, FN1, PRR15, MTSS2, ZFP92, PDE3A, NDST4, NR4A2, INTS9, CLIC6, TUBB4A, CCDC169-SOHLH2, UBLCP1,
PARP16, SLC25A24, BPIFC, RNASE4, WFDC9, SLCO4A1, HIF1A, LRRC32, FAM178B, MAP2K6, TANC1, TNS1, CFD, TMEM220, EDN3, TRPC4AP, SHKBP1, PADI6, NDUFB7, SLC35G1, ZNF423, PUM3, RETN, ING4, SUN2,
KANSL3, GPS2, CDCA2, KIF5B, OLIG1, CYP2S1, FBXO5, DAP, VSX2, TMIGD1, BORA, SDR9C7, KLB, RNF185, STIM1, CLDN11, RAB27A, REC8, SOFU1, ID4, KREMEN2, FBXO2, CENATAC, CROT, DDI2,
TCAIM, POLA1, CPSF3, AIMP2, TMT1B, TTC34, CYP26B1, CENPQ, PARP4, MARF1, RABL2A, PHLDA1, P2RY13, GPLD1, HES6, BANF2, DPF3, RBMS3, RASSF4, CSRNP1, FOXD2, NCS1, PTTG1IP, FANCE, MNS1,
TRAPPC6B, AKR1C4, KCTD19, FAAP100, MAGED1, POU2AF2, SEZ6L2, AIFM2, TYW1, GNB2, STMN3, FOXP3, CACNA2D4, EIF2AK4, SEMA6D, KCNJ1, KLHL1, A2M, PKD2, IFNG, ACSBG1, LATS2, MEX3A, ATP1B2, ATP5F1A,
BIRC7, C5, PLEKHG3, ZNF8, ELK3, AAMDC, GPX1, LNX1, GLTP, SLC28A2, TMEM125, EPHA1, TIMP4, SLC4A4, CCDC8, PREPL, LCP1, GFI1B, CREM, FRMPD1, TMEM14C, CD81, IRF9, LIG1, FRRS1,
CAT, FRMD4B, CLEC6A, INPP5F, NECTIN4, RYK, TTYH2, BTD, LIM2, STARD10, EML6, TMEM219, CHD4, ADSS1, COQ6, MTRR, RBM38, CIAO1, KCNA7, FRMD5, PLA2G12A, COMMD5, GPRC5B, TRIM59, FASTKD4,
DEPP1, CEP57L1, AFP, ESR2, ZCCHC7, PLA2G10, TNNI3K, CENPF, SLC4A8, DOCK10, PARD6A, KYNU, ANXA9, PRMT7, PDC, LRSAM1, ARMH4, TGFBR3, FBLN1, GSTO1, DOK7, LAMB2, GRIN2D, ATP5PO, TMEM11,
GPR37L1, RHBDF2, PDK3, CA14, ST6GALNAC2, KIFC1, ELOVL5, GABRG1, RHOG, RNF208, TLN2, ZNG1A, TLL1, SLC39A14, ARHGAP22, MRPL58, TMEM126B, ARFIP1, VWA5B1, NACC2, CAND1, TSFM, CD82, TBX21, CDH23,
PHLDB1, FEZ1, NRSN2, POU2AF1, FKBP14, PSMD10, ARHGAP6, CTSC, C4orf51, IRAK1, C20orf96, MSN, OSBPL6, NCK1, UBFD1, FAM199X, CAMK2G, IGSF10, PPP1R14A, RRP12, TTLL3, SLC35E4, WDR72, TDRD9, XRCC6,
MAD2L1, PDE9A, FAM227B, SUN5, GLIS1, NGDN, UBE2R2, NR1H3, TECR, FGFR2, CRYGB, KAZALD1, MCEMP1, ORC3, ALDH1L1, DDX5, SERPINA6, LRCH4, KRT25, CCR7, PRPF4, TRAF3IP3, KIF16B, BCKDHB, WFDC1,
VEGFA, NRF1, MOG, CDKN1B, CD209, CXCR6, TRIM24, BCAM, MRPL39, ELOA, DCUN1D1, CD74, TSPAN2, PFKFB1, CARNS1, TNRC6A, IL6ST, ZDHHC20, GALM, MCF2, STMN4, TMEM207, ATP1A4, EVI2A, TRAPPC2L,
HOXA9, LRPPRC, FGD3, PTGR2, HOOK3, CA2, SPINK5, PNPLA7, ASPA, NOL11, KCTD5, DACH2, ACSL3, C11orf65, PACS2, ABRACL, CHCHD5, QDPR, SIGLEC9, DENND5A, NEFH, IQSEC3, SERINC5, CRYAB, MRPL51,
DMAP1, KAZN, DNAJC3, PCTP, PLCD4, C6orf136, IDNK, TNFRSF21, CTRB2, TKFC, SLC12A2, GPR157, SCUBE3, CTSK, NXPH4, IFT52, MIX23, KLC2, CDC16, CSRP3, HNRNPM, FAM89A, NAT1, RTN2, SLC6A18,
PLEKHH1, F2R, EVA1B, METAP1D, BIN1, HECTD2, ATP11C, ITGA1, UBE2L3, DNAJC15, CATSPER1, DDX60, EXOSC3, P2RX5, VLDLR, ARRDC3, HDLBP, E2F6, TACR3, RTEL1, DDRGK1, MT-ND3, TMEM50B, RGS1, CUL7,
SLC28A3, DLX5, DNAJC12, POLR3E, FA2H, KLRD1, MSANTD1, TTR, CYS1, DACH1, IGF2BP2, SLC43A1, WDR86, KIAA0930, MYH14, CCDC187, SPICE1, UNC5B, VMO1, TEKT1, NUP37, ECE1, BFAR, DHCR7, HEPACAM,
AMDHD1, NUDT9, GLP1R, GAS1, TSG101, ADAMTS1, ABHD4, ADCY8, IPO4, GSKIP, LRRC10B, AAAS, DYDC1, CNTFR, REEP3, ZNHIT6, LYNX1, PDLIM2, PXN, LY75, PPOX, SDSL, GNG5, KANK4, YWHAB,
GRIN1, MYH11, CDH22, MEPCE, GSS, PLK1, GREB1, ADGRE1, ADAMTSL4, STK26, CLIC4, STARD9, TPT1, BAZ2B, SEMA3F, TRPT1, NAPRT, DPF2, LSM4, MAP2, SLC38A4, RASSF9, IFTAP, PALM2AKAP2, CDC42EP5,
IQUB, MED30, OLFML1, NKAIN1, DNALI1, PDE6H, CMTM5, MAG, DUSP4, SNCB, TBPL2, GOSR1, UNC119, DCAF10, OR4C3, MAP3K8, SETD7, MPC1, SLC4A2, CNTN2, PCDHGC3, GNAS, MRPS35, HPS6, CATSPER2,
SLC35G2, CD248, CAPS2, DPP6, ZBTB20, ERBB3, HCN2, CCDC137, ENDOD1, GIT2, ESRP2, TMPRSS6, RAB3GAP2, OPALIN, RABEPK, ADARB1, CDC6, CHGA, PLLP, SLC2A5, MBP, RPL37, ATIC, GMPS, DDX31,
MAPK8IP1, ASRGL1, AP2M1, GAB1, ARSK, CREB5, CCPG1, NFYC, BCAT1, STARD5, PCSK1N, IGF2BP3, EI24, BCL6, WRN, SLC9A7, PEG10, S100A16, NDUFS1, DHRS3, SLC25A5, MAPK9, PPCS, SLC18A1, PEX14,
CCNI, JUN, PLA2G5, EVL, SERPINB1, ARHGEF40, TEAD2, B3GALT5, AVPI1, ZNF358, YIPF6, RERE, TM4SF1, SFPQ, EPRS1, REC114, MARCHF2, ITGA3, CCDC22, MASTL, RCAN3, RNF130, PPP1R3A, MMP19, PDE6D,
ERCC6L, MTUS1, PRCC, DUOXA1, ITIH2, GLB1L2, RHOD, AARS1, NDRG1, PRR32, PDILT, SYVN1, BEND6
